zinc ion transmembrane transporter activity
Candida tropicalis MYA-3404, Gene Ontology annotations

Enables the transfer of zinc (Zn) ions from one side of a membrane to the other.

Identifier: GO:0005385
Parent terms: is a transition metal ion transmembrane transporter activity
Aspect: molecular function
Evidence codes: IEA electronic annotation

Genes annotated directly: enables, IEA (5):
- CTRG_01411 (Zn(2+) transporter)
- CTRG_01848 (uncharacterized protein)
- CTRG_01849 (uncharacterized protein)
- ZRT1 (Zrt1p)
- ZRT2 (low-affinity Zn(2+) transporter)
